Set: PMC8316479-41467 2021 24876 MOESM4 ESM.xlsx-BRAF V600E GFP-vs CTRL-Unnamed 0 BRAF
Species: Homo sapiens
Database: Enrichr library Rummagene kinases
Study: PMC8316479
Set type: gene sets mined from supplementary tables of open-access papers
Resource: https://rummagene.com/

Genes (127):
- ACTN2 (actinin alpha 2)
- ADAM19 (ADAM metallopeptidase domain 19)
- ADAMTS14 (ADAM metallopeptidase with thrombospondin type 1 motif 14)
- ALAS2 (5'-aminolevulinate synthase 2)
- ANKRD22 (ankyrin repeat domain 22)
- ARFGEF3 (ARFGEF family member 3)
- BIRC3 (baculoviral IAP repeat containing 3)
- CAV2 (caveolin 2)
- CCL17 (C-C motif chemokine ligand 17)
- CCL2 (C-C motif chemokine ligand 2)
- CCL4 (C-C motif chemokine ligand 4)
- CCL4L1 (C-C motif chemokine ligand 4 like 1)
- CCL4L2 (C-C motif chemokine ligand 4 like 2)
- CCL7 (C-C motif chemokine ligand 7)
- CCND1 (cyclin D1)
- CD274 (CD274 molecule)
- CD276 (CD276 molecule)
- CD40 (CD40 molecule)
- CD9 (CD9 molecule)
- CHI3L1 (chitinase 3 like 1)
- CPNE3 (copine 3)
- CRABP2 (cellular retinoic acid binding protein 2)
- CST6 (cystatin E/M)
- CXCL10 (C-X-C motif chemokine ligand 10)
- DBN1 (drebrin 1)
- DCSTAMP (dendrocyte expressed seven transmembrane protein)
- DPP4 (dipeptidyl peptidase 4)
- DSC2 (desmocollin 2)
- EBI3 (Epstein-Barr virus induced 3)
- ECM1 (extracellular matrix protein 1)
- EMILIN1 (elastin microfibril interfacer 1)
- EMP2 (epithelial membrane protein 2)
- ENPP2 (ectonucleotide pyrophosphatase/phosphodiesterase 2)
- EPSTI1 (epithelial stromal interaction 1)
- FCER1A (Fc epsilon receptor Ia)
- FSCN1 (fascin actin-bundling protein 1)
- GBP1 (guanylate binding protein 1)
- GBP2 (guanylate binding protein 2)
- GBP3 (guanylate binding protein 3)
- GFPT2 (glutamine--fructose-6-phosphate transaminase 2)
- HBB (hemoglobin subunit beta)
- HBD (hemoglobin subunit delta)
- HIF1A (hypoxia inducible factor 1 subunit alpha)
- HSPB7 (heat shock protein family B (small) member 7)
- HTRA3 (HtrA serine peptidase 3)
- HYAL1 (hyaluronidase 1)
- ICAM1 (intercellular adhesion molecule 1)
- IFIT3 (interferon induced protein with tetratricopeptide repeats 3)
- IFITM1 (interferon induced transmembrane protein 1)
- IFITM3 (interferon induced transmembrane protein 3)
- IGFBP6 (insulin like growth factor binding protein 6)
- IL1R1 (interleukin 1 receptor type 1)
- IL22RA2 (interleukin 22 receptor subunit alpha 2)
- IL2RA (interleukin 2 receptor subunit alpha)
- IL4I1 (interleukin 4 induced 1)
- ISG15 (ISG15 ubiquitin like modifier)
- ISG20 (interferon stimulated exonuclease gene 20)
- ITGA3 (integrin subunit alpha 3)
- ITGAV (integrin subunit alpha V)
- JAK3 (Janus kinase 3)
- LAMP3 (lysosome associated membrane protein 3)
- LAP3 (leucine aminopeptidase 3)
- LIF (LIF interleukin 6 family cytokine)
- LOXL2 (lysyl oxidase like 2)
- LY6E (lymphocyte antigen 6 family member E)
- MAOA (monoamine oxidase A)
- MB21D2 (Mab-21 domain containing 2)
- MMP1 (matrix metallopeptidase 1)
- MMP10 (matrix metallopeptidase 10)
- MMP19 (matrix metallopeptidase 19)
- MMP3 (matrix metallopeptidase 3)
- MOCOS (molybdenum cofactor sulfurase)
- MT1X (metallothionein 1X)
- MT2A (metallothionein 2A)
- MX1 (MX dynamin like GTPase 1)
- MX2 (MX dynamin like GTPase 2)
- NCOA7 (nuclear receptor coactivator 7)
- NDFIP2 (Nedd4 family interacting protein 2)
- NDRG4 (NDRG family member 4)
- NT5E (5'-nucleotidase ecto)
- OAS2 (2'-5'-oligoadenylate synthetase 2)
- OAS3 (2'-5'-oligoadenylate synthetase 3)
- OASL (2'-5'-oligoadenylate synthetase like)
- OPTN (optineurin)
- PARM1 (prostate androgen-regulated mucin-like protein 1)
- PARP9 (poly(ADP-ribose) polymerase family member 9)
- PDLIM4 (PDZ and LIM domain 4)
- PID1 (phosphotyrosine interaction domain containing 1)
- PLEK2 (pleckstrin 2)
- PLEKHF1 (pleckstrin homology and FYVE domain containing 1)
- PLEKHG1 (pleckstrin homology and RhoGEF domain containing G1)
- PLS3 (plastin 3)
- PLSCR1 (phospholipid scramblase 1)
- PPL (periplakin)
- PPM1N (protein phosphatase, Mg2+/Mn2+ dependent 1N (putative))
- PRR29 (proline rich 29)
- PTPRK (protein tyrosine phosphatase receptor type K)
- RAB7B (RAB7B, member RAS oncogene family)
- REM1 (RRAD and GEM like GTPase 1)
- RFTN2 (raftlin family member 2)
- RPS6KA2 (ribosomal protein S6 kinase A2)
- SDC2 (syndecan 2)
- SDC4 (syndecan 4)
- SERPINB9 (serpin family B member 9)
- SERPINE1 (serpin family E member 1)
- SH3GL2 (SH3 domain containing GRB2 like 2, endophilin A1)
- SLAMF7 (SLAM family member 7)
- SLAMF8 (SLAM family member 8)
- SLC20A1 (solute carrier family 20 member 1)
- SLC22A1 (solute carrier family 22 member 1)
- STAT1 (signal transducer and activator of transcription 1)
- STEAP1 (STEAP family member 1)
- STEAP1B (STEAP family member 1B)
- STEAP4 (STEAP4 metalloreductase)
- TACC2 (transforming acidic coiled-coil containing protein 2)
- TBC1D4 (TBC1 domain family member 4)
- TEAD1 (TEA domain transcription factor 1)
- TFPI2 (tissue factor pathway inhibitor 2)
- TFRC (transferrin receptor)
- THRB (thyroid hormone receptor beta)
- TNC (tenascin C)
- TNFAIP6 (TNF alpha induced protein 6)
- TNFRSF11B (TNF receptor superfamily member 11b)
- TNFRSF4 (TNF receptor superfamily member 4)
- TNIP3 (TNFAIP3 interacting protein 3)
- TRAF1 (TNF receptor associated factor 1)
- VCAM1 (vascular cell adhesion molecule 1)
